Organism: Pseudomonas aeruginosa PAO1
Source: Gene Ontology annotations
Aspect: molecular function
Evidence codes: IBA biological aspect of ancestor

Genes annotated directly (2):
- PA0401 (dihydroorotase): enables, IBA
- pyrQ (dihydroorotase): enables, IBA

GO term: allantoinase activity
Catalysis of the reaction: allantoin + H2O = allantoate.
Identifier: GO:0004038
Parent terms: is a hydrolase activity, acting on carbon-nitrogen (but not peptide) bonds, in cyclic amides
